Gene list: PMC10363146-41598 2023 38681 MOESM1 ESM.pdf-414-EPHA6 EPHA6
Species: Homo sapiens
Database: Enrichr library Rummagene kinases
Study: PMC10363146
Set type: gene sets mined from supplementary tables of open-access papers
Resource: https://rummagene.com/

Genes (25):
- ABL1 (ABL proto-oncogene 1, non-receptor tyrosine kinase)
- BBX (BBX high mobility group box domain containing)
- BROX (BRO1 domain and CAAX motif containing)
- CA10 (carbonic anhydrase 10 (inactive))
- CCDC186 (coiled-coil domain containing 186)
- DIPK1C (divergent protein kinase domain 1C)
- FAM25A (family with sequence similarity 25 member A)
- FAM25C (family with sequence similarity 25 member C)
- FAM25G (family with sequence similarity 25 member G)
- GALNT17 (polypeptide N-acetylgalactosaminyltransferase 17)
- HAND2 (heart and neural crest derivatives expressed 2)
- IGFBP3 (insulin like growth factor binding protein 3)
- LRRC28 (leucine rich repeat containing 28)
- OR1N1 (olfactory receptor family 1 subfamily N member 1)
- PDE12 (phosphodiesterase 12)
- PNP (purine nucleoside phosphorylase)
- PPM1K (protein phosphatase, Mg2+/Mn2+ dependent 1K)
- RAB43 (RAB43, member RAS oncogene family)
- RPS6KA6 (ribosomal protein S6 kinase A6)
- SBNO1 (strawberry notch homolog 1)
- SGMS2 (sphingomyelin synthase 2)
- SLC41A2 (solute carrier family 41 member 2)
- SPNS1 (SPNS lysolipid transporter 1, lysophospholipid)
- UBE2K (ubiquitin conjugating enzyme E2 K)
- WFS1 (wolframin ER transmembrane glycoprotein)
